Organism: Drosophila melanogaster
Source: FlyEnrichr library GO Biological Process GeneRIF Predicted zscore
Set type: genes predicted for the term from their co-expression with genes already linked to it

Genes (123):
Cad96Ca, Delta, rn, Poxn, vg, salm, GNBP3, mid, Gli, shf, salr, heph, Nrg, EcR, grh, shg, 18w, ara, mew, rols, PKD, vvl, robo2, tara, Psi,
tkv, br, hth, qsm, Dlish, Ptp10D, ft, Cad99C, ogre, noc, CBP, kn, ds, dlp, so, hid, stan, N, Antp, nub, mirr, en, kkv, crb, sdk,
Wnt5, mav, Inx2, dve, ss, fz2, uif, Dll, Egfr, nmo, numb, PlexB, wnd, nkd, ec, Hsp27, eyg, gukh, Lrt, tnc, emc, TBPH, AGO1, ab, Gfat1,
wit, pk, jing, Nrx-IV, dpp, fj, fw, bou, sog, bowl, tio, dally, Doc2, ihog, Inx3, Tollo, knk, esn, trn, Kank, Act5C, ci, grn, Eph, Ser,
B-H2, hbs, Toll-7, mth, elB, Fas3, Dad, vari, sas, sn, magu, CtBP, rst, fng, wg, sano, Cirl, B-H1, Sema2b, drl, ed, sinu, hh

Gene list: R3/R4 development (GO:0048057)
